# miR-668-3p

Organism: Mus musculus
Source: TargetScan Mouse
Method: predicted from conserved seed matches in 3' UTRs; 8mer sites are usually the strongest, then 7mer-m8 and 7mer-A1

Predicted targets whose best site is 7mer-1a (57):
- Actn1 (actinin, alpha 1)
- Arb2a (ARB2 cotranscriptional regulator A)
- Asxl2 (ASXL transcriptional regulator 2)
- Btg1 (BTG anti-proliferation factor 1)
- Ccdc167 (coiled-coil domain containing 167)
- Cdh2 (cadherin 2)
- Cdk13 (cyclin dependent kinase 13)
- Cdk8 (cyclin dependent kinase 8)
- Cfap65 (cilia and flagella associated protein 65)
- Cryzl2 (crystallin zeta like 2)
- Cux1 (cut-like homeobox 1)
- Dgkg (diacylglycerol kinase, gamma)
- Fbxo30 (F-box protein 30)
- Gmeb1 (glucocorticoid modulatory element binding protein 1)
- Gosr1 (golgi SNAP receptor complex member 1)
- Gprin3 (GPRIN family member 3)
- Hnrnpa1 (heterogeneous nuclear ribonucleoprotein A1)
- Hspa5 (heat shock protein family A (Hsp70) member 5)
- Ikzf2 (IKAROS family zinc finger 2)
- Izumo4 (IZUMO family member 4)
- Kcna4 (potassium voltage-gated channel, shaker-related subfamily, member 4)
- Kctd16 (potassium channel tetramerisation domain containing 16)
- Kitl (kit ligand)
- Mgat2 (mannoside acetylglucosaminyltransferase 2)
- Mindy2 (MINDY lysine 48 deubiquitinase 2)
- Mrpl39 (mitochondrial ribosomal protein L39)
- Mtmr3 (myotubularin related protein 3)
- Nrp1 (neuropilin 1)
- Ntn1 (netrin 1)
- Pacc1 (proton activated chloride channel 1)
- Pdia3 (protein disulfide isomerase associated 3)
- Phka2 (phosphorylase kinase alpha 2)
- Popdc3 (popeye domain containing 3)
- Rab18 (RAB18, member RAS oncogene family)
- Rab8a (RAB8A, member RAS oncogene family)
- Ralgapb (Ral GTPase activating protein, beta subunit (non-catalytic))
- Rassf3 (Ras association (RalGDS/AF-6) domain family member 3)
- Rc3h1 (RING CCCH (C3H) domains 1)
- Rfx7 (regulatory factor X, 7)
- Rgmb (repulsive guidance molecule family member B)
- Rnf103 (ring finger protein 103)
- Sel1l (sel-1 suppressor of lin-12-like (C. elegans))
- Srsf3 (serine and arginine-rich splicing factor 3)
- Stam (signal transducing adaptor molecule (SH3 domain and ITAM motif) 1)
- Strbp (spermatid perinuclear RNA binding protein)
- Tcf20 (transcription factor 20)
- Tead1 (TEA domain family member 1)
- Tfrc (transferrin receptor)
- Tnik (TRAF2 and NCK interacting kinase)
- Tra2b (transformer 2 beta)
- Trub1 (TruB pseudouridine (psi) synthase family member 1)
- Ube2z (ubiquitin-conjugating enzyme E2Z)
- Xpo7 (exportin 7)
- Ywhag (tyrosine 3-monooxygenase/tryptophan 5-monooxygenase activation protein, gamma polypeptide)
- Zbtb20 (zinc finger and BTB domain containing 20)
- Zfp281 (zinc finger protein 281)
- Zfta (zinc finger translocation associated)

Predicted targets whose best site is 7mer-m8 (34):
Ube2w, Lrp8, Tox3, Mapt, 4921524J17Rik, Sema3g, Ypel2, Cdh4, Ncoa4, Rnf225, Zbtb34, Golga7, Usp37, Foxa2, Ebf1, Gcc1, Gm29394, Lep, Nat10, Nsmf, Zhx1, Zzef1, Marchf11, Wnt9a, Dip2b,
Phf2, Ctnnb1, Drc5, Dst, Spred1, Ccdc163, Stk40, Tpd52, Ccdc171

Predicted targets whose best site is 8mer (76):
- Sim1 (single-minded family bHLH transcription factor 1)
- Id4 (inhibitor of DNA binding 4)
- Yy1 (YY1 transcription factor)
- Stum (mechanosensory transduction mediator)
- Camk2g (calcium/calmodulin-dependent protein kinase II gamma)
- Gm10032 (predicted gene 10032)
- Sft2d2 (SFT2 domain containing 2)
- Slc10a2 (solute carrier family 10, member 2)
- Mmgt1 (membrane magnesium transporter 1)
- Psmg4 (proteasome (prosome, macropain) assembly chaperone 4)
- Dnajb14 (DnaJ heat shock protein family (Hsp40) member B14)
- Nr6a1 (nuclear receptor subfamily 6, group A, member 1)
- Pou2f2 (POU domain, class 2, transcription factor 2)
- Ntrk3 (neurotrophic tyrosine kinase, receptor, type 3)
- Uxs1 (UDP-glucuronate decarboxylase 1)
- H3f3b (H3.3 histone B)
- Pced1a (PC-esterase domain containing 1A)
- Gstp3 (glutathione S-transferase pi 3)
- Atp10a (ATPase, class V, type 10A)
- Ghitm (growth hormone inducible transmembrane protein)
- Ercc2 (excision repair cross-complementing rodent repair deficiency, complementation group 2)
- Epha4 (Eph receptor A4)
- Plekha2 (pleckstrin homology domain containing A2)
- Btbd3 (BTB domain containing 3)
- Pcdh9 (protocadherin 9)
- Bnc2 (basonuclin zinc finger protein 2)
- Ddx19b (DEAD box helicase 19b)
- S100pbp (S100P binding protein)
- Phf20l1 (PHD finger protein 20-like 1)
- Lpgat1 (lysophosphatidylglycerol acyltransferase 1)
- Ppp1r12c (protein phosphatase 1, regulatory subunit 12C)
- Gm20878 (predicted gene, 20878)
- Zbtb5 (zinc finger and BTB domain containing 5)
- Tmem178 (transmembrane protein 178)
- Cntn2 (contactin 2)
- Tub (TUB bipartite transcription factor)
- Tafa3 (TAFA chemokine like family member 3)
- Glcci1 (glucocorticoid induced transcript 1)
- Mospd1 (motile sperm domain containing 1)
- Fat3 (FAT atypical cadherin 3)
- Ubxn7 (UBX domain protein 7)
- Adamts9 (ADAM metallopeptidase with thrombospondin type 1 motif 9)
- Cenpm (centromere protein M)
- Ralgps1 (Ral GEF with PH domain and SH3 binding motif 1)
- Pdgfrb (platelet derived growth factor receptor, beta polypeptide)
- Slc25a37 (solute carrier family 25, member 37)
- Triqk (triple QxxK/R motif containing)
- Tmem252 (transmembrane protein 252)
- U2af2 (U2 small nuclear ribonucleoprotein auxiliary factor (U2AF) 2)
- Cfap20 (cilia and flagella associated protein 20)
- Sanbr (SANT and BTB domain regulator of CSR)
- Myl3 (myosin, light polypeptide 3)
- Tmem231 (transmembrane protein 231)
- Appl1 (adaptor protein, phosphotyrosine interaction, PH domain and leucine zipper containing 1)
- Oat (ornithine aminotransferase)
- Cnot4 (CCR4-NOT transcription complex, subunit 4)
- Hoxb4 (homeobox B4)
- Klf3 (Kruppel-like transcription factor 3 (basic))
- Dusp19 (dual specificity phosphatase 19)
- Cdon (cell adhesion associated, oncogene regulated)
- Sh2b3 (SH2B adaptor protein 3)
- Grin2b (glutamate receptor, ionotropic, NMDA2B (epsilon 2))
- Ptprg (protein tyrosine phosphatase receptor type G)
- Cdk5rap3 (CDK5 regulatory subunit associated protein 3)
- Map3k9 (mitogen-activated protein kinase kinase kinase 9)
- Wbp4 (WW domain binding protein 4)
- Ipcef1 (interaction protein for cytohesin exchange factors 1)
- Itpkb (inositol 1,4,5-trisphosphate 3-kinase B)
- Ikbke (inhibitor of kappaB kinase epsilon)
- Fbxo32 (F-box protein 32)
- Negr1 (neuronal growth regulator 1)
- 1110002L01Rik (RIKEN cDNA 1110002L01 gene)
- Wapl (WAPL cohesin release factor)
- Carinh (colitis associated IRF1 antisense regulator of intestinal homeostasis)
- Cela1 (chymotrypsin-like elastase family, member 1)
- Polr1a (polymerase (RNA) I polypeptide A)
